positive regulation of blood coagulation
Mus musculus, Gene Ontology annotations

Any process that activates or increases the frequency, rate or extent of blood coagulation.

Identifier: GO:0030194
Synonyms: up regulation of blood coagulation; up-regulation of blood coagulation; upregulation of blood coagulation
Parent terms: is a regulation of blood coagulation; is a positive regulation of coagulation; is a positive regulation of wound healing; is a positive regulation of hemostasis
Regulates: positively regulates blood coagulation
Child terms with annotated genes: activation of blood coagulation via clotting cascade (3); negative regulation of fibrinolysis (10); phosphatidylserine exposure on blood platelet (1)
Aspect: biological process
Evidence codes: IBA biological aspect of ancestor; IDA direct assay; IEA electronic annotation; IMP mutant phenotype; ISO sequence orthology

Genes annotated directly (14):
- Cd36 (CD36 molecule): involved in, IMP PMID:20978343
- Emilin2 (elastin microfibril interfacer 2): involved in, IDA PMID:25658937; IBA
- Enpp4 (ectonucleotide pyrophosphatase/phosphodiesterase 4): involved in, IEA; ISO
- F12 (coagulation factor XII (Hageman factor)): involved in, IEA; ISO
- F2 (coagulation factor II): involved in, IBA; ISO; IEA
- F2r (coagulation factor II thrombin receptor): acts upstream of or within, IMP PMID:18305483 | involved in, IBA; IEA; ISO
- F7 (coagulation factor VII): involved in, ISO; IEA
- Hpse (heparanase): involved in, IEA; ISO
- Nfe2l2 (nuclear factor, erythroid derived 2, like 2): involved in, IMP PMID:20978343
- Prdx2 (peroxiredoxin 2): involved in, IMP PMID:20978343
- S100a9 (S100 calcium binding protein A9 (calgranulin B)): involved in, IMP PMID:24691441
- Serpine1 (serine (or cysteine) peptidase inhibitor, clade E, member 1): involved in, ISO
- St3gal4 (ST3 beta-galactoside alpha-2,3-sialyltransferase 4): involved in, IMP PMID:12097641
- Tbxa2r (thromboxane A2 receptor): involved in, ISO; IEA

Complexes and other annotated entities (1):
- EMILIN-2 complex: involved in, IDA PMID:25658937

Further genes annotated to more specific terms (12):
Vwf, Hrg, Plat, F3, Serpinf2, Plg, Plau, Thbs1, Cpb2, Ano6, Vtn, Apoh
